LXF289
Homo sapiens, Harmonizome dataset CCLE Cell Line Gene Mutation Profiles

Set type: cell line
Association: gene-cell line associations by mutation of gene in cell line
Measurement: gene mutation by hybrid capture sequencing

Genes (102):
- TRPS1 (transcriptional repressor GATA binding 1)
- CEP43 (centrosomal protein 43)
- CSNK1A1 (casein kinase 1 alpha 1)
- KMT2A (lysine methyltransferase 2A)
- PCDH15 (protocadherin related 15)
- GTSE1 (G2 and S-phase expressed 1)
- NLRP3 (NLR family pyrin domain containing 3)
- TOP2A (DNA topoisomerase II alpha)
- TIE1 (tyrosine kinase with immunoglobulin like and EGF like domains 1)
- AKAP9 (A-kinase anchoring protein 9)
- ADAM28 (ADAM metallopeptidase domain 28)
- PPARG (peroxisome proliferator activated receptor gamma)
- GRK6 (G protein-coupled receptor kinase 6)
- EXT2 (exostosin glycosyltransferase 2)
- PDE4DIP (phosphodiesterase 4D interacting protein)
- LRP1B (LDL receptor related protein 1B)
- KTN1 (kinectin 1)
- CNTRL (centriolin)
- TRPM6 (transient receptor potential cation channel subfamily M member 6)
- HIF1A (hypoxia inducible factor 1 subunit alpha)
- STK25 (serine/threonine kinase 25)
- SEPTIN3 (septin 3)
- ILK (integrin linked kinase)
- ADGRB3 (adhesion G protein-coupled receptor B3)
- KAT6B (lysine acetyltransferase 6B)
- EXT1 (exostosin glycosyltransferase 1)
- CD160 (CD160 molecule)
- PIK3C2G (phosphatidylinositol-4-phosphate 3-kinase catalytic subunit type 2 gamma)
- DYRK4 (dual specificity tyrosine phosphorylation regulated kinase 4)
- FLI1 (Fli-1 proto-oncogene, ETS transcription factor)
- PAX3 (paired box 3)
- DDR2 (discoidin domain receptor tyrosine kinase 2)
- KLK7 (kallikrein related peptidase 7)
- DLL1 (delta like canonical Notch ligand 1)
- NR1H2 (nuclear receptor subfamily 1 group H member 2)
- MAP3K1 (mitogen-activated protein kinase kinase kinase 1)
- BMPR2 (bone morphogenetic protein receptor type 2)
- ELN (elastin)
- NAV3 (neuron navigator 3)
- PRKDC (protein kinase, DNA-activated, catalytic subunit)
- TTN (titin)
- BRD2 (bromodomain containing 2)
- CTNNB1 (catenin beta 1)
- MAP3K14 (mitogen-activated protein kinase kinase kinase 14)
- ALPK1 (alpha kinase 1)
- ETV1 (ETS variant transcription factor 1)
- NCAM1 (neural cell adhesion molecule 1)
- LCP1 (lymphocyte cytosolic protein 1)
- HNF1A (HNF1 homeobox A)
- INHBA (inhibin subunit beta A)
- FASN (fatty acid synthase)
- TRIM33 (tripartite motif containing 33)
- FBN1 (fibrillin 1)
- FN1 (fibronectin 1)
- CDKN2A (cyclin dependent kinase inhibitor 2A)
- DGKB (diacylglycerol kinase beta)
- HIPK2 (homeodomain interacting protein kinase 2)
- MDM2 (MDM2 proto-oncogene)
- DRD2 (dopamine receptor D2)
- VEGFC (vascular endothelial growth factor C)
- PPP1R3A (protein phosphatase 1 regulatory subunit 3A)
- CARD10 (caspase recruitment domain family member 10)
- ACVR2A (activin A receptor type 2A)
- CASP7 (caspase 7)
- MAPK14 (mitogen-activated protein kinase 14)
- ALPK2 (alpha kinase 2)
- CAMK1G (calcium/calmodulin dependent protein kinase IG)
- PAPPA (pappalysin 1)
- EIF4G1 (eukaryotic translation initiation factor 4 gamma 1)
- AGAP2 (ArfGAP with GTPase domain, ankyrin repeat and PH domain 2)
- ZNF276 (zinc finger protein 276)
- EPHA6 (EPH receptor A6)
- PLEKHA5 (pleckstrin homology domain containing A5)
- CACNB2 (calcium voltage-gated channel auxiliary subunit beta 2)
- MLLT3 (MLLT3 super elongation complex subunit)
- EP300 (EP300 lysine acetyltransferase)
- CHD1 (chromodomain helicase DNA binding protein 1)
- FBN2 (fibrillin 2)
- ERCC6 (ERCC excision repair 6, chromatin remodeling factor)
- ADGRG4 (adhesion G protein-coupled receptor G4)
- TLK2 (tousled like kinase 2)
- EIF4E (eukaryotic translation initiation factor 4E)
- WNK1 (WNK lysine deficient protein kinase 1)
- SLCO4A1 (solute carrier organic anion transporter family member 4A1)
- EIF2AK3 (eukaryotic translation initiation factor 2 alpha kinase 3)
- GRIA3 (glutamate ionotropic receptor AMPA type subunit 3)
- MGA (MAX dimerization protein MGA)
- ERCC3 (ERCC excision repair 3, TFIIH core complex helicase subunit)
- EPHA4 (EPH receptor A4)
- AFF3 (ALF transcription elongation factor 3)
- SOS1 (SOS Ras/Rac guanine nucleotide exchange factor 1)
- MAML3 (mastermind like transcriptional coactivator 3)
- GRK4 (G protein-coupled receptor kinase 4)
- FLNB (filamin B)
- NUTM1 (NUT midline carcinoma family member 1)
- TP53 (tumor protein p53)
- GUCY2C (guanylate cyclase 2C)
- UNC13C (unc-13 homolog C)
- RECQL4 (RecQ like helicase 4)
- SPEN (spen family transcriptional repressor)
- ATM (ATM serine/threonine kinase)
- RAD21 (RAD21 cohesin complex component)
